Organism: Homo sapiens
Source: ChEA3 tissue library, hematopoietic
Content: genes co-expressed with the factor in samples of this tissue

Co-expressed genes (300):
ELK2AP IGLV3-4 AC004870.5 IGLCOR22-2 RP11-677O4.4 MAPKAPK5P1 HNRNPABP1 PCMTD1P1 CNOT7P2 OR4F16 OR4F29 SNX18P14 KCNK16 CTB-60B18.22 CTC1 ACTR3BP3 RP11-702C7.2 OPN1MW3 RAC1P9 HINT3 CYP2G2P ASS1P5 AC064850.4 RP11-451H23.2 IFNL4
MEIOSIN EXOC7P1 RPL12P23 RP11-707M1.1 HES7 RP4-799P18.5 RPL12P34 AC073150.6 DUX4L45 SNRPGP2 PGLYRP2 RP11-500M8.6 RP13-582O9.6 CTB-54O9.9 ARL6IP1P2 CEACAM18 NEFHP1 RP11-748H22.1 TUBA3C CTC-534B23.1 OR51A5P ALOX12P1 RP11-69H7.2 ZNF280A ZNF324B
RNASEH1P1 LA16C-60G3.7 KLHL25 SFTPC RTL3 RP5-874C20.7 CFAP157 KLF14 GFY SLC16A11 HMGB4 EMX2 TAGLN2P1 NTMT2 TMEM107 AC024067.1 RP5-875O13.6 ZNF75A RP11-9E13.4 GATA5 NF1P8 ANHX SLC25A48 PES1P1 CACNA1E
UBTFL9 SOWAHB GBP1P1 FOXD4L4 OXCT2 PPM1N CACNG7 BATF2 HBZP1 RP11-320A16.1 RP11-438L7.3 RPS3AP46 KLHL4 H2AC25 LMO3 ST13P2 FGF18 PCMTD1P2 SAMD13 ABC13-47488600E17.1 HMGN1P14 H3C9P AADACL3 TMC5 PCDHA11
RBP3 ADAMTS18 GRIA4 CACNA1I UBTFL11 AC091493.1 CTC-559E9.12 CELF5 FARSBP1 RP11-436M15.1 RP4-539M6.18 ROR1 RPL3P8 DPP9 AC010086.1 CFAP99 ADRB1 EFR3B AC006014.7 GM2AP2 QRFP SCUBE1 MDGA2 GCM1 SEC63P2
SCAND3 SLC22A8 F8A2 ZNF66 PNKDP1 CT62 RGS7BP DSCAML1 RP11-328P23.3 RPL13P6 BAIAP3 SDC3 CAMKV TBC1D9 TFAP2C RP11-536P16.5 SIAE DNAAF19 ARHGAP44 AP004290.1 CNR1 HTATSF1P1 BRAT1 ST13P18 IL1RAPL1
TAS1R3 SEMA4G LHX8 ENPP1 RP11-815I9.3 AC004556.1 PAK5 MTHFD2P1 CELF4 ADAM20P3 RPSAP39 ASS1P12 NXF2B CALB2 COL9A3 PCDHB10 NOVA1 MMP23B MAPKBP1 EXTL1 CSKMT RP11-528A10.1 GLI1 COL5A3 BRSK2
DPP6 CNKSR2 API5P1 GPR35 HOXC9 FLRT1 SLC7A3 MTCO3P39 ASPNAT POU2F3 LRRC4B EPOP OPRK1 PCNX2 RP11-43P5.1 RP11-540D14.8 PCDH17 GPR85 POM121L9P AJM1 SNRNP70 CDKL1 NKAIN1 RP11-756P10.3 KB-1683C8.1
SLC35G6 DNAJB12 RBFOX1 NIFKP4 RP11-93O17.2 CHEK2P2 PPIL6 COL2A1 KYNUP3 SLC6A10P TP53I13 ASH2LP1 PFAS OR51G2 USF1 RP11-81M19.1 ZNF578 RYR1 ARHGAP39 SFI1 ATP8A2 YAP1P1 ZDHHC11B CLPTM1 WDR74
NOP56 SORCS2 PSG2 C12orf57 FAM110D SOX21 CELSR1 NACAD BCDIN3D SNHG32 CERS1 MARCKSL1 DLL4 ZNF831 KLLN FGFR3 RCC1 RAB12 ELAVL3 RP11-451G4.2 KRTAP5-4 GNG13 TIMM50 KNCN LRRC37A
MYOG PCSK9 TMEM253 AC104057.1 C2CD4C RP11-483E23.2 GGA2 PNRC2P1 SOX2 OTX2 RIMS4 XXBAC-BPG248L24.10 B4GALNT4 TRIM72 DUSP9 TLE5 KLHL14 ACTN2 EEF1A2 PDGFA PALM3 TBC1D28 VENTXP3 ZNF688 FBXO10
HPR RPS2P45 BLTP3A BMF EIF4A1 ANO7L1 GOLGA2P7 PHB2 KREMEN2 GAPDHP51 JMJD7-PLA2G4B MTA1 ID3 EIF1P3 LAMA5 HIP1R GBX1 FCRLB KIF1A RP11-216L13.21 SPINDOC SOX14 NALF2 NOP53 WNT3

Transcription factor: SOX8 (SRY-box transcription factor 8)
